mRNA cleavage factor complex
Arabidopsis thaliana, Gene Ontology annotations

Any macromolecular complex involved in cleavage or polyadenylation of mRNA molecules.

Identifier: GO:0005849
Parent terms: is a nuclear protein-containing complex
Child terms with annotated genes: mRNA cleavage and polyadenylation specificity factor complex (8); mRNA cleavage stimulating factor complex (2)
Aspect: cellular component
Evidence codes: IBA biological aspect of ancestor; IEA electronic annotation; IPI physical interaction

Genes annotated directly (4):
- CLPS5 (CLP1-similar protein 5): part of, IEA
- CLPS3 (CLP-similar protein 3): part of, IPI with FY, CPSF100, CPSF160 PMID:18971429; IEA
- AT4G25550 (Cleavage/polyadenylation specificity factor, 25kDa subunit): part of, IEA; IBA
- CFIM-25 (homolog of CFIM-25): part of, IEA; IBA

Genes annotated directly: part of, IBA (4):
AT1G66500 AT2G36480 AT5G43620 PCFS4

Further genes annotated to more specific terms (10):
AT1G13190, AT5G55670, AT5G60940, CPSF100, CPSF30, CPSF73-I, CSTF64, CSTF77, ESP4, FY
